PRDM14 (PR/SET domain 14)
Homo sapiens, ChEA3 tissue library, lung

Content: genes co-expressed with the factor in samples of this tissue

Co-expressed genes (300):
FBXO40, TMEM236, ZNF44, CTD-2026D20.3, RP11-364B6.2, HMGB1P5, RPS4XP5, RP11-124L9.2, RPS19P3, DFFB, PFN1P1, ZNF396, HMGN2P46, RP11-597D13.7, ZNF726, TBC1D3I, CTB-47B11.1, GSTM5, CBX3P9, RP11-65E22.2, HYKK, PDE6A, HMGB1P20, ZNF602P, TRPV3,
RP11-90H3.2, STRC, MPP4, TMC2, SPRYD4, RP11-603J24.9, SEPTIN7P7, WDR97, RP11-700P18.2, AGXT, CTD-2554C21.2, PPIAP29, SUSD1, SPATA31C1, SNX31, RP11-552F3.12, HMGB1P11, CELA2A, RP11-172F4.2, HSP90AB2P, SYNPO2L, CHRNB1, CKS1BP3, MORN3, RP3-499B10.3,
RP11-241F15.3, AKR1D1, IFT22, RP11-444E17.6, ZNF649, RPL23P2, CIAO3, CLCN2, RP11-734J24.1, RP4-800G7.2, RP11-425L10.1, EIF1P2, RFXAP, GVQW1, WDR13, AC104306.1, LAMB4, VENTXP4, HAMP, RP11-643G16.4, SLC24A2, RP11-231P20.2, RPL5P22, WBP11P1, FBXW12,
TTF2, GABPB2, CMC2, EEF1A1P13, ZNF589, RPL5P5, SLC24A5, AC004813.1, FAM9B, RAD9B, SKINT1L, HECW1, KRT26, GPATCH4, AP000687.1, ZNF568, GRK4, ZC3H12B, ATP5MGL, RP11-226E21.4, RPL5P29, NUDT9, CALM2P2, RNF8, FTH1P8,
TMPRSS11BNL, AC004076.7, KCNMB1, NANOG, RP5-905H7.6, RP11-64D22.1, P2RX3, HMGN1P10, GPR83, SCN10A, KCNA7, ZNF571, IQCF3, CXADRP3, AMN1, UBOX5, RP11-330M2.4, CHTOP, YWHAQP5, FTH1P23, AC009060.1, OR11A1, GRM4, MAS1, AL590235.1,
LILRA4, WHAMMP3, CASP14, FTH1P7, FAR2P3, CYP4F8, SEPTIN7P2, TPRXL, ZNF253, PATE2, KCNJ14, PNLIPRP1, FTH1P12, G2E3, CNTD1, FFAR3, GPR42, NUP58P1, PTMAP5, TAC4, FBXO36, ZNF788P, RP11-169L17.3, LURAP1, GINS3,
SLC22A2, FOXP3, STARP1, CENPW, AC062022.1, FOXL2NB, SNIP1, HNRNPA1P40, TMEM191C, ALDH1L1, RPS27P25, ACSBG1, HTR4, SLC13A4, NUP210P1, CYP2E1, FBXO24, ATRNL1, SNTG2, SFT2D3, KRT82, PYGM, SNRPGP13, RPS15AP3, RAB13,
RP11-586D5.3, ZNF665, RP11-391J13.1, G6PC1, RP11-411B6.6, RP11-203I2.2, RPL21P135, UROC1, RP1-274L7.4, FTH1P20, RP11-317G22.2, RP11-750I4.2, FTH1P16, FTH1P15, RP11-74M13.4, FTLP5, POC1B, RPS6P2, MYCBPAP, KCNU1, RP13-130D24.1, RP11-762H8.2, STPG2, ATP6AP1L, COX18,
AKIRIN1P2, MYO15A, ZNF208, SYT5, RP11-20P5.2, NPB, SNX15, PTP4A1P1, RP11-73B8.1, FAM135B, OSTCP2, ZNF813, PRDM5, RRN3P1, SLC26A8, PDE11A, ZFP42, TRPM6, USP17L6P, MPPED2, C12orf76, BAIAP3, MROH2B, OR7E94P, GRM7,
FRA10AC1, RP11-709P2.1, CABP1, FAM221A, OR2A5, CIBAR1P2, CLLU1, RPS10P3, TRAPPC3L, LRRC28, RP11-290L7.5, SYCP1, ESRRB, HSFY1, AC008072.1, OR11H1, FABP2, ARHGAP42P4, RPS17P13, TPH2, GRK7, UBAP1L, SIRPAP1, ZNF620, SMYD4,
SALL4P6, ADAM20P3, OR4A15, ZNF714, C2orf81, TCEAL6, MED30, GALR1, SETDB2, GABRA4, RP13-258O15.1, AC073065.3, GUSBP3, LRTM2, KIR3DX1, RAET1E, CLEC18C, TCF23, A1BG, CRYZL1, RP1-125I3.4, STMND1, RP11-402K9.1, RP11-307A17.2, MAP3K15,
PHB1P1, ARSA, GABRR3, ZNF345, C12orf60, XAGE5, SLC2A5, ZNF826P, UBA52P7, SMIM10L1, ZNF674, RP5-1193P9.2, ARMH2, CXorf58, CNTLN, CTB-2L9.1, EML6, ADARB2, RAD51D, UBXN2A, ABHD12B, GOLGA6A, GFOD2, SEC14L6, CTB-167G5.3
